Organism: Sus scrofa
Source: Gene Ontology annotations
Aspect: molecular function
Evidence codes: IBA biological aspect of ancestor; IEA electronic annotation

Genes annotated directly (2):
- XYLT1: enables, IEA; IBA
- XYLT2: enables, IEA; IBA

GO term: protein xylosyltransferase activity
Catalysis of the transfer of a beta-D-xylosyl residue from UDP-D-xylose to the serine hydroxyl group of an acceptor protein substrate.
Identifier: GO:0030158
Synonyms: peptide O-xylosyltransferase activity
Parent terms: is a UDP-xylosyltransferase activity; is a catalytic activity, acting on a protein
